Organism: Homo sapiens
Source: ScType database
Tissue: Stomach

Expressed markers (15):
- AP000705.7
- BDNF (brain derived neurotrophic factor)
- BNC1 (basonuclin zinc finger protein 1)
- COL8A1 (collagen type VIII alpha 1 chain)
- GFPT2 (glutamine--fructose-6-phosphate transaminase 2)
- HAS1 (hyaluronan synthase 1)
- LRP2 (LDL receptor related protein 2)
- NPHS1 (NPHS1 adhesion molecule, nephrin)
- PDZRN4 (PDZ domain containing ring finger 4)
- PTPRQ (protein tyrosine phosphatase receptor type Q)
- RP11-74M11.2
- SPHKAP (SPHK1 interactor, AKAP domain containing)
- TFPI2 (tissue factor pathway inhibitor 2)
- TNNT1 (troponin T1, slow skeletal type)
- WT1 (WT1 transcription factor)

Cell type: Mesothelial cells, Stomach
